Factor: Runx3 (runt related transcription factor 3)
Species: Mus musculus
Database: ChIP-Atlas target genes
Method: ChIP-seq peaks within 1 kb of the transcription start site, averaged over public experiments; at most 1,000 genes are listed

Genes ranked by mean peak score (1000):
Cenpw, Rwdd1, Isca1, Brpf1, Otud6b, Fam53a, Gtf2a2, Runx3, Msh6, Ube2f, Zfp963, Adnp, Eif3g, Nop2, Kdm5a, Calm2, Pikfyve, Idh1, Stard9, Lysmd3, Birc2, Polr2j, Setx, Med7, Orc5,
Rpl22, Scrib, E4f1, Mtres1, Tm2d3, Acss2, Lamtor5, Cep152, Slc39a13, Raf1, Dhx16, Psmd7, Gspt1, Prkag1, Cltc, Mrpl45, Polg, Copg1, Sharpin, Maf1, Dnajc10, Alkbh7, Zbtb9, Camsap2, AI467606,
Suclg1, Aspscr1, Pcnp, Unk, Ikbip, Apaf1, Slc35a1, Calu, Rbx1, Prpf3, Mtmr4, Xtbd1, Manf, Ift57, Pcx, Csnk1g2, Mterf1a, Gpn2, Sfr1, Harbi1, Atg13, Alkbh3, Mterf1b, Dhrs11, AW549877,
Abcf1, Chd8, Cdc34, Zfp623, Parp6, Arpc2, Atg7, F2r, Ascc3, Mief2, Usp36, Atr, 1700065D16Rik, Srp68, Nup54, Myl6b, Atg5, Eif4a1, Cmpk2, Rapgef6, Ncbp3, Rasa1, Csgalnact2, Nub1, Clptm1l,
Gars1, C9orf72, Trap1, Odad1, Gabpb1, Atf7ip, Triap1, Gatc, Drc8, Lss, Birc5, Snrnp70, Zfp688, Slc25a4, Scaf8, Atp6v0a2, Tut7, Limk2, Sfxn5, Pet117, Mmadhc, Kat14, Pcyt1a, Prpf40a, Arl6ip6,
Bard1, Nfxl1, Szt2, Med8, Ywhag, Slbp, Odf2l, Ubc, Prdm4, Rhbdd2, Ppp3r1, Polm, Ddx55, Stk25, Tnrc6c, Ddx21, Sphk2, Top2b, Kti12, Fth1, Clptm1, Rnps1, Ranbp6, Adipor1, Ublcp1,
Psma6, Srcap, Faf2, Fignl1, Arnt, Ywhab, Ddhd2, Zfp12, Seh1l, Rae1, Tsc22d2, Pigt, Dlat, Retreg2, Cnppd1, Pik3r2, Rpl18, Tmem65, Ptpn1, Lrrc59, Mtf2, Ift46, Vcf1, Mtnap1, Usp33,
B4galt1, Hinfp, Creld2, Alg12, Pierce2, Ccpg1, Cep72, Tmem203, Ndor1, Usp20, BC005624, Pmpcb, Zfp868, Ost4, Qtman, Srsf3, Klhl21, Pmpca, Entr1, Xpo6, Poli, Utp14b, Acsl3, Tmbim4, Ppm1g,
Slc25a32, Dcaf13, Ift81, Atp7b, Alg11, Creb1, Ski, Arrdc1, Notch2, Cfap20, Sypl1, Cdk5rap2, Mbtps1, Entpd7, Urgcp, Trdmt1, Hjurp, A730008H23Rik, Taf1d, Bkgd, Tnrc6a, Flii, Strn, Pgam5, Pgap2,
Nup98, Cep350, H2az2, Smad4, Aldh3a2, Crem, Garre1, Cyren, Skic2, Nelfe, Khdc4, Yipf2, Timm29, Lemd2, Hat1, Iqgap3, Ccdc62, Stk32c, Lrrc27, Kiz, Tnrc6b, Lmbr1l, Uchl5, Ro60, Fancc,
Casp2, Brd7, Zfp637, C2cd2, Srd5a1, Nsun2, Ptcd2, Mrps27, Samm50, Inpp5k, Fam3c, Ndufs7, Cep43, Spice1, Tax1bp1, Supt20, Tcea2, Kifap3, Myo9b, Haus8, Nfkb2, Mmaa, Wdr41, Pde8a, Tspyl1,
Pnpla7, Mrpl41, Rbm43, Rwdd3, Rnaset2b, Zfp672, Zfp607b, Phospho1, Taf10, Poln, Haus3, Tagap1, Arih2, Pcmt1, Lats1, Mtmr2, Atp6v0a1, Ropn1l, Esyt2, Ttc32, Rnf216, Gbe1, Cyth2, Tmem59, Efcab14,
Tmem161b, Get4, Rpl37, Tceanc2, Rbm6, Pyroxd1, Nit2, Topbp1, Lsm14b, Tmem183a, Tm9sf1, Mgat1, Eprs1, Sde2, Zc3h6, Gatad2b, Prpf39, Gnpat, Fsaf1, Kbtbd7, Atg10, Zmym4, Serp1, Eif2a, Gclm,
Tsfm, Lactb2, Add1, Zfp3, Ints3, Mrpl17, Calm3, Bod1l, Trp53rkb, Tmem229b, Sec61a1, Mtrr, Fastkd3, Vdac2, H3f3b, Zc3h7a, Armh3, Tmem60, Phtf2, Wdr47, Pcgf5, Zfp74, Rpl30, Zcwpw2, Azi2,
Atf4, Fhip1b, Ssna1, Anapc2, Scrn3, Cirsr, Zdhhc3, Mob4, Exosc7, Zfyve27, Dnajc27, Prkab1, Morc3, Tmem123, Tent4a, Pigw, Myo19, Stat1, Ccdc88a, Lsm2, Cox5a, Ankrd24, Rnaset2a, Rasgef1b, Cyp20a1,
Zfp41, Timm13, Tmem39b, Tsg101, Arln, Leng8, Rmnd1, Dcph1, Gmeb2, Pygo2, Wdfy2, Abhd1, Actr3, Rab14, Diaph1, Saraf, Agl, Ablim2, Trmt112, Prdx5, Colgalt1, Tpcn1, Ccnh, Ptbp1, Dennd10,
Pdxdc1, Mpv17l, Prkch, Rbfa, Lims1, Rexo5, Eri2, Vps26c, Zfp148, Drc10, Ube2m, Yif1b, Hdhd2, Ube2j2, Mex3b, Clcn4, Vcpkmt, Rab6a, Rnf44, Atosb, Pkm, Magoh, Zdhhc5, Sema4d, Oxsm,
Ngly1, Rnf157, Coq10a, Rnf115, Polr3c, Srrm2, Stxbp3, Elac2, Rffl, Uvrag, Stk17b, Lca5, Bacc1, Ubn1, Glyr1, Lnpep, Ap1s2, C330018D20Rik, Lyrm2, Akap13, Snrpe, P4ha1, Rbsn, Gle1, Ptpn22,
Gpd2, Spg7, Atg4c, Pgam1, Spmip4, Sec31a, Fra10ac1, Rdh14, Rbm12b1, Bax, Garin5a, Emc10, Mettl26, Mdm2, Zgrf1, Larp7, Pnpla8, Mtmr14, Sf3a2, Plekhj1, Pgp, Erlin2, Kptn, Pradc1, Cct7,
Pebp1, Exd2, Arf2, Zfp119a, Adprs, Nt5dc3, U2af1, Ndufab1, Mtg1, Anapc11, Alyref, Ccar2, Slc12a6, Clic4, Ssh2, Iba57, Aacs, Snapin, Coq5, Atp2a3, Csde1, Ect2, Ncoa4, Amz2, Rpl10a,
Ubxn6, Gtf2e2, Cuta, Traf2, Ubox5, Fastkd5, Dync1li2, Arpc3, Kif3b, Ttc13, Arv1, Znhit3, Armc7, Sirt6, Inf2, Rab33b, Pold3, Rbm12b2, Agfg2, Avl9, Pgls, Golga7, Usf1, Gnpnat1, Ficd,
Akap11, Mtmr3, Chsy1, Cant1, Polr1f, Lancl1, Snx3, Hnrnpa0, Nck1, Rnf149, Ypel3, Epc1, Zkscan8, Cstf2, Calm1, Map7d1, Zfp959, Mars2, Rnf169, Xrcc4, Tmem167, Iqce, Ubald2, Lsm6, Necab3,
Mbd3, Ppat, Paics, Ppp1r2, Ndufb7, Tes, Dap3, Atad2, Hps5, Gtf2h1, Med4, Api5, Fitm2, Phf1, Tdg, Metap1, Zfp1, Kif3a, Guk1, Nt5c3, Dynlt1b, Prkaca, Chtop, Rfk, Pold1,
Nktr, Runx1, Ssbp1, Enpp4, Clns1a, Xpc, Lsm3, Trp53inp1, Cdip1, Rab8a, Tom1, Rchy1, Pole4, Habp4, Esco1, Golga1, Ccm2, Slc25a23, Senp1, Pfkm, Znrf3, Mapkbp1, Zfand5, Dgcr8, Gxylt1,
Nrdc, Zfp62, Pbrm1, Mfn1, Ccdc138, Pdk1, Zfp513, Thada, Avpi1, Nutf2, Stam2, Dennd6a, Cep63, Anapc13, Ppp2r2d, Mapk1ip1, Gosr2, Herc3, Zdhhc20, Lrig2, Zfat, Rangap1, Bcl7b, Wdr82, Dync1h1,
Mrtfb, Snapc2, Dph6, St3gal3, Smim10l1, Mapk8, Phf12, Hps3, Trmt10c, Med16, Hspa4l, Cfap298, Cdc14a, Srsf11, Tmem41b, Puf60, Iqgap2, Cog2, Tti1, Rprd1b, Fam219a, Dnai1, Nap1l4, Arfgap2, Washc4,
Stambpl1, Gpatch2l, Zfp119b, Ubac1, Prdx6, Cog3, Dusp11, Rgp1, Gba2, Selenof, Hs2st1, Txndc12, Btf3l4, Klhl18, Kif9, Map3k2, Nsmce1, Nup50, Zer1, Tubg1, Retreg3, Wdr5, Nceh1, Pigv, Cdc50a,
Sltm, Kdm3a, Crot, Rabl2, Vkorc1l1, Txndc5, Tcp1, Mrpl18, Znhit1, Plod3, Akt2, Prpf38b, Zfp319, Usb1, Tspyl4, Rabl6, Hilpda, Gemin4, Dbil5, Soat1, Zbtb18, Kri1, G2e3, Hpf1, Rraga,
Fzr1, Pou2f2, Cpne3, Naa25, Shoc2, Bbip1, Herc2, Krcc1, Commd2, Chaf1b, Rps12, Tmem39a, Mrpl15, Dusp5, Mks1, Qsox2, Katnal1, Ubxn2b, Ints15, Pcna, Pacsin2, Card19, Snx14, Commd7, Armc9,
Setdb2, Gm45935, Cab39l, Ube2e3, Mphosph8, Pak4, Rnf19b, Gtf2ird2, Usp28, Wdr13, Birc3, Mrtfa, Naa20, Slc39a9, Fyn, Erh, Ckap5, Itgb1bp1, Cpsf3, Atic, Arl2bp, Rab3gap2, Arid5a, Zdhhc16, Exosc1,
Pwwp3a, Psap, Atp6v1c1, Atp6v0d1, Cds2, Mlec, Kcnn4, Sacm1l, Ppp1r15b, Phf7, Bap1, Ttc9c, Osbpl2, Hnrnpul2, Vps35, Orc6, Shisa5, Kctd20, Lsm14a, Ldlrad4, Cc2d1b, Sh3gl1, Per1, Ankrd42, Rock1,
Pitpna, Tmf1, Rhot1, Ddx5, Cep95, Ppp1cb, Mettl23, Nipsnap3b, Wdr36, Pcf11, Tecpr2, Cinp, Tm9sf4, Rabggta, Mob1a, Cnot4, Cherp, Acat1, Mospd3, Inafm1, Snrnp35, Ints11, Cptp, Xxylt1, Trmt10a,
Mttp, Trp53rka, Slc19a2, Dr1, Pcm1, Mcfd2, Serpini1, Pdcd10, Sar1a, Tex10, Sertad3, Acat2, Nsun6, Gorasp2, Galc, Ascc1, Anapc16, Pms1, Ormdl1, Ppib, Haus1, Ccdc124, Lonp2, Chic2, Dhx9,
Pak2, Mycbp2, Mrpl4, Stau1, Hspa4, Hyls1, Fam20b, Tcf3, Vopp1, Snx27, Rfx3, Osbpl9, Zfp809, Tial1, Resf1, Adgre5, Klf11, Zfp398, Rasgrp2, Ccnt1, Ist1, Tmed2, Zfp507, Trp53inp2, Klf2,
Ddx41, Tmx4, Rbm4b, Usp48, Npat, Atm, Tjp3, Ptcd1, Cpsf4, Stip1, Exoc5, Ap5m1, Pim3, Dda1, Gpn3, Fam216a, Sesn2, Tnfrsf12a, Wdsub1, Nus1, Rab4b, Ncoa5, Zfp326, Diaph3, Dock10,
Mgat5, Arl2, Tor1a, Rsrc1, Anks3, Dnaaf8, Tle1, Luc7l, Hemk2, Erich1, Plekha8, Zc3h15, Cdk12, Focad, Trir, Ndst2, Dhx30, Sh3bp5, Ranbp2, Slc3a2, Zfp740, Srr, Smg6, Axin1, Rer1,
Morn1, Dynlt2b, Rwdd2a, Pgm3, Eed, Brap, Acad10, Arrdc2, Bphl, Zfp869, Fbxl4, Ndrg3, Dazap2, Nek3, Insig1, Lap3, Mphosph10, Mcee, Clint1, Wdfy1, Thap12, Tspan13, Rsbn1, Stk11, Zzef1,
Cyb5d2, Nudcd3, Ciao2b, Sirt2, Nfkbib, Uqcc2, Rasa3, Rpl19, Mrps30, Rlf, Nfat5, Zfp511, Tubgcp2, Tgif1, Nemp1, Arl5b, Azin1, Wipi2, Tomt, Lamtor1, Sptan1, Polr3g, Mblac2, Coxfa4l3, 9430015G10Rik,
Jrk, Rbm39, Ccdc186, Polg2, Zfp212, G3bp2, AI413582, Tsnax, Uso1, C2cd5, Desi2, Slain2, Ppm1a, Ubr1, Rnf141, Dnaja1, Guf1, Tsen15, Lpxn, Cmtr1, Ufl1, Map2k2, Zfp24, Tfip11, Rab23,
Ifngr1, Etfrf1, Dnai7, Preb, Ccny, Barhl1, Aurkaip1, Tmem192, Snx13, Dguok, Top3b, Arih1, Mapk6, Vamp1, Slc33a1, Xrcc6, Desi1, Tprkb, Nat8f1, 1700066M21Rik, Saysd1, Crk, Rpl22l1, Tpm1, Asxl2
